GO term: ATPase inhibitor activity
Species: Arabidopsis thaliana
Database: Gene Ontology annotations
Description: Binds to and stops, prevents or reduces an ATP hydrolysis activity.
Identifier: GO:0042030
Synonyms: adenosinetriphosphatase inhibitor
Parent terms: is a molecular function inhibitor activity
Aspect: molecular function
Evidence codes: IDA direct assay

Genes annotated directly (1):
- CBL7 (calcineurin B-like protein 7): enables, IDA PMID:30962395
